YY1 (YY1 transcription factor) (part 2 of 4)
Homo sapiens, TFLink, small- and large-scale evidence

Targets, continued:
EDN2 EDNRA EDNRB EDRF1 EEA1 EED EEF1A1 EEF1A2 EEF1AKMT1 EEF1AKMT2 EEF1AKMT3 EEF1AKMT4 EEF1AKMT4-ECE2 EEF1B2 EEF1D EEF1E1 EEF1E1-BLOC1S5 EEF1G EEF2 EEF2K EEF2KMT EEFSEC EEIG1 EEIG2 EEPD1
EFCAB10 EFCAB11 EFCAB12 EFCAB13 EFCAB14 EFCAB5 EFCAB6 EFCAB7 EFCAB9 EFCC1 EFEMP1 EFEMP2 EFHB EFHC1 EFHC2 EFHD1 EFHD2 EFL1 EFNA1 EFNA2 EFNA3 EFNA4 EFNA5 EFNB1 EFNB2
EFNB3 EFR3A EFR3B EFS EFTUD2 EGFL7 EGFL8 EGFLAM EGFR EGLN1 EGLN2 EGLN3 EGR1 EGR2 EGR3 EGR4 EHBP1 EHBP1L1 EHD1 EHD2 EHD3 EHD4 EHF EHHADH EHMT1
EHMT2 EI24 EID1 EID2 EID2B EID3 EIF1 EIF1AD EIF1AX EIF1AY EIF1B EIF2A EIF2AK1 EIF2AK2 EIF2AK3 EIF2AK4 EIF2B1 EIF2B2 EIF2B3 EIF2B4 EIF2B5 EIF2D EIF2S1 EIF2S2 EIF2S3
EIF2S3B EIF3A EIF3B EIF3D EIF3E EIF3F EIF3G EIF3H EIF3I EIF3J EIF3K EIF3L EIF3M EIF4A1 EIF4A2 EIF4A3 EIF4B EIF4E EIF4E1B EIF4E2 EIF4E3 EIF4EBP1 EIF4EBP2 EIF4EBP3 EIF4ENIF1
EIF4G1 EIF4G2 EIF4G3 EIF4H EIF5 EIF5A EIF5A2 EIF5B EIF6 EIPR1 ELAC1 ELAC2 ELANE ELAPOR1 ELAPOR2 ELAVL1 ELAVL2 ELAVL3 ELAVL4 ELF1 ELF2 ELF3 ELF4 ELF5 ELFN1
ELFN2 ELK1 ELK3 ELK4 ELL ELL2 ELL3 ELMO1 ELMO2 ELMO3 ELMOD1 ELMOD2 ELMOD3 ELN ELOA ELOA2 ELOB ELOC ELOF1 ELOVL1 ELOVL2 ELOVL3 ELOVL4 ELOVL5 ELOVL6
ELOVL7 ELP1 ELP2 ELP3 ELP4 ELP5 ELP6 ELSPBP1 EMB EMC1 EMC10 EMC2 EMC3 EMC4 EMC6 EMC7 EMC8 EMC9 EMD EME1 EME2 EMG1 EMID1 EMILIN1 EMILIN2
EMILIN3 EML1 EML2 EML3 EML4 EML5 EML6 EMP1 EMP2 EMP3 EMSY EMX1 EMX2 EN1 EN2 ENAH ENAM ENC1 ENDOD1 ENDOG ENDOU ENDOV ENG ENGASE ENHO
ENKD1 ENKUR ENO1 ENO2 ENO3 ENO4 ENOPH1 ENOSF1 ENOX1 ENOX2 ENPEP ENPP1 ENPP2 ENPP3 ENPP4 ENPP5 ENPP7 ENSA ENTPD1 ENTPD2 ENTPD3 ENTPD4 ENTPD5 ENTPD6 ENTPD7
ENTPD8 ENTR1 ENTREP1 ENTREP2 ENTREP3 ENY2 EOGT EOLA1 EOLA2 EOMES EP300 EP400 EP400P1 EPAS1 EPB41 EPB41L1 EPB41L2 EPB41L3 EPB41L4A EPB41L4B EPB41L5 EPB42 EPC1 EPC2 EPCAM
EPCIP EPDR1 EPG5 EPHA1 EPHA10 EPHA2 EPHA3 EPHA4 EPHA5 EPHA6 EPHA7 EPHA8 EPHB1 EPHB2 EPHB3 EPHB4 EPHB6 EPHX1 EPHX2 EPHX3 EPHX4 EPM2A EPM2AIP1 EPN1 EPN2
EPN3 EPO EPOP EPOR EPPK1 EPRS1 EPS15 EPS15L1 EPS8 EPS8L1 EPS8L2 EPS8L3 EPSTI1 EPX ERAL1 ERAP1 ERAP2 ERAS ERBB2 ERBB3 ERBB4 ERBIN ERC1 ERC2 ERCC1
ERCC2 ERCC3 ERCC4 ERCC5 ERCC6 ERCC6L ERCC6L2 ERCC8 EREG ERF ERFE ERFL ERG ERG28 ERGIC1 ERGIC2 ERGIC3 ERH ERI1 ERI2 ERI3 ERICH1 ERICH5 ERICH6 ERICH6B
ERLEC1 ERLIN1 ERLIN2 ERLN ERMAP ERMARD ERMN ERMP1 ERN1 ERN2 ERO1A ERO1B ERP27 ERP29 ERP44 ERRFI1 ERV3-1 ERVFRD-1 ERVK3-1 ERVMER34-1 ERVW-1 ESAM ESCO1 ESCO2 ESD
ESF1 ESPL1 ESPN ESPNL ESR1 ESR2 ESRP1 ESRP2 ESRRA ESRRB ESRRG ESS2 ESX1 ESYT1 ESYT2 ESYT3 ETAA1 ETF1 ETFA ETFB ETFBKMT ETFDH ETFRF1 ETHE1 ETNK1
ETNK2 ETNPPL ETS1 ETS2 ETV1 ETV2 ETV3 ETV4 ETV5 ETV6 ETV7 EVA1A EVA1B EVA1C EVC EVC2 EVI2B EVI5 EVI5L EVL EVPL EVPLL EVX2 EWSR1 EXD1
EXD2 EXD3 EXO1 EXO5 EXOC1 EXOC1L EXOC2 EXOC3 EXOC3L1 EXOC3L2 EXOC3L4 EXOC4 EXOC5 EXOC6 EXOC6B EXOC7 EXOC8 EXOG EXOSC1 EXOSC10 EXOSC2 EXOSC3 EXOSC4 EXOSC5 EXOSC6
EXOSC7 EXOSC8 EXOSC9 EXPH5 EXT1 EXT2 EXTL1 EXTL2 EXTL3 EYA1 EYA2 EYA3 EYA4 EYS EZH1 EZH2 EZR F10 F11 F11R F12 F13A1 F13B F2 F2R
F2RL1 F2RL2 F2RL3 F3 F5 F7 F8 F9 FA2H FAABTP FAAH FAAH2 FAAP100 FAAP20 FAAP24 FABP1 FABP3 FABP4 FABP5 FABP6 FABP7 FADD FADS1 FADS2 FADS3
FAF1 FAF2 FAH FAHD1 FAHD2A FAHD2B FAIM FAIM2 FAM107A FAM107B FAM110A FAM110B FAM110C FAM110D FAM111A FAM111B FAM114A1 FAM114A2 FAM117A FAM117B FAM120A FAM120A2P FAM120AOS FAM120B FAM120C
FAM124A FAM124B FAM131A FAM131B FAM131C FAM133A FAM133B FAM135A FAM135B FAM13A FAM13B FAM13C FAM149A FAM149B1 FAM151A FAM151B FAM153B FAM156A FAM161A FAM161B FAM162A FAM162B FAM163B FAM167A FAM168A
FAM168B FAM169A FAM171A1 FAM171A2 FAM171B FAM174A FAM174B FAM174C FAM177A1 FAM177B FAM178B FAM180B FAM181A FAM181B FAM182B FAM184A FAM184B FAM185A FAM186A FAM186B FAM187A FAM187B FAM193A FAM193B FAM194C
FAM199X FAM204A FAM20A FAM20B FAM20C FAM216A FAM216B FAM217B FAM218A FAM219A FAM219B FAM220A FAM221A FAM221B FAM222A FAM222B FAM227A FAM227B FAM228B FAM229A FAM229B FAM234A FAM234B FAM237A FAM237B
FAM240A FAM241A FAM241B FAM24B FAM32A FAM3A FAM3B FAM3C FAM43A FAM43B FAM47E FAM50A FAM50B FAM53A FAM53B FAM53C FAM76A FAM76B FAM78A FAM78B FAM81A FAM81B FAM86B1 FAM86B2 FAM86C1P
FAM89A FAM89B FAM8A1 FAM90A1 FAM91A1 FAM9A FAM9B FAM9C FAN1 FANCA FANCB FANCC FANCD2 FANCD2OS FANCE FANCG FANCI FANCL FANCM FANK1 FAR1 FAR2 FARP1 FARP2 FARS2
FARSA FARSB FAS FASN FASTK FASTKD1 FASTKD2 FASTKD3 FASTKD4 FASTKD5 FAT1 FAT2 FAT3 FAT4 FATE1 FAU FAXC FAXDC2 FBF1 FBH1 FBL FBLIM1 FBLL1 FBLN1 FBLN2
FBLN5 FBLN7 FBN1 FBN2 FBN3 FBP1 FBRS FBRSL1 FBXL12 FBXL13 FBXL14 FBXL15 FBXL16 FBXL17 FBXL18 FBXL19 FBXL2 FBXL20 FBXL22 FBXL3 FBXL4 FBXL5 FBXL6 FBXL7 FBXL8
FBXL9P FBXO10 FBXO11 FBXO15 FBXO16 FBXO17 FBXO2 FBXO21 FBXO22 FBXO24 FBXO25 FBXO27 FBXO28 FBXO3 FBXO30 FBXO31 FBXO32 FBXO33 FBXO34 FBXO36 FBXO38 FBXO39 FBXO4 FBXO41 FBXO42
FBXO43 FBXO44 FBXO45 FBXO46 FBXO47 FBXO48 FBXO5 FBXO6 FBXO7 FBXO8 FBXO9 FBXW11 FBXW2 FBXW4 FBXW5 FBXW7 FBXW8 FBXW9 FCAMR FCER1A FCER1G FCER2 FCF1 FCGR2A FCGR2B
FCGR3A FCGR3B FCGRT FCHO1 FCHO2 FCHSD1 FCHSD2 FCMR FCN2 FCN3 FCRL2 FCRL3 FCRL5 FCRL6 FCRLA FCRLB FCSK FDFT1 FDPS FDX1 FDX2 FDXACB1 FDXR FECH FEM1A
FEM1B FEM1C FEN1 FER FERD3L FERMT1 FERMT2 FERMT3 FERRY3 FES FETUB FEV FEZ1 FEZ2 FEZF1 FFAR1 FFAR2 FFAR3 FFAR4 FGA FGB FGD1 FGD2 FGD3 FGD4
FGD5 FGD6 FGF1 FGF10 FGF11 FGF12 FGF13 FGF14 FGF16 FGF18 FGF19 FGF2 FGF20 FGF21 FGF22 FGF3 FGF5 FGF7 FGF8 FGF9 FGFBP2 FGFBP3 FGFR1 FGFR1OP2 FGFR2
FGFR3 FGFR4 FGFRL1 FGG FGGY FGL1 FGL2 FGR FH FHAD1 FHDC1 FHIP1A FHIP1B FHIP2A FHIP2B FHIT FHL1 FHL2 FHL3 FHOD1 FHOD3 FIBCD1 FIBIN FIBP FICD
FIG4 FIGN FIGNL1 FILIP1 FILIP1L FIMP1 FIP1L1 FIRRM FIS1 FITM1 FITM2 FIZ1 FJX1 FKBP10 FKBP11 FKBP14 FKBP15 FKBP1A FKBP1B FKBP2 FKBP3 FKBP4 FKBP5 FKBP6 FKBP7
FKBP8 FKBP9 FKBPL FKRP FKSG59 FKTN FLACC1 FLAD1 FLCN FLI1 FLII FLNA FLNB FLNC FLOT1 FLOT2 FLRT1 FLRT2 FLRT3 FLT1 FLT3 FLT3LG FLT4 FLVCR1 FLVCR2
FLYWCH1 FLYWCH2 FMC1 FMN1 FMN2 FMNL1 FMNL2 FMNL3 FMO1 FMO3 FMO4 FMO5 FMR1 FMR1NB FN1 FN3K FN3KRP FNBP1 FNBP1L FNBP4 FNDC1 FNDC10 FNDC11 FNDC3A FNDC3B
FNDC4 FNDC5 FNDC8 FNIP1 FNIP2 FNTA FNTB FOCAD FOLH1 FOLR1 FOLR2 FOLR3 FOS FOSB FOSL1 FOSL2 FOXA1 FOXA2 FOXA3 FOXB1 FOXB2 FOXC1 FOXC2 FOXD1 FOXD2
FOXD3 FOXE1 FOXE3 FOXF1 FOXF2 FOXG1 FOXH1 FOXI2 FOXI3 FOXJ1 FOXJ2 FOXJ3 FOXK1 FOXK2 FOXL1 FOXL2 FOXL2NB FOXM1 FOXN2 FOXN3 FOXN4 FOXO1 FOXO3 FOXO4 FOXO6
FOXP1 FOXP2 FOXP3 FOXP4 FOXQ1 FOXRED1 FOXRED2 FOXS1 FPGS FPGT FPR2 FPR3 FRA10AC1 FRAS1 FRAT1 FRAT2 FREM1 FREM2 FREM3 FREY1 FRG1 FRK FRMD1 FRMD3 FRMD4A
FRMD4B FRMD5 FRMD6 FRMD8 FRMPD1 FRMPD2 FRMPD4 FRRS1 FRRS1L FRS2 FRS3 FRY FRYL FRZB FSAF1 FSBP FSCN1 FSCN2 FSCN3 FSD1 FSD1L FSD2 FSIP1 FSIP2 FST
FSTL1 FSTL3 FSTL4 FSTL5 FTCD FTCDNL1 FTH1 FTHL17 FTL FTMT FTO FTSJ1 FTSJ3 FUBP1 FUBP3 FUCA1 FUCA2 FUNDC1 FUNDC2 FUOM FURIN FUS FUT1 FUT2 FUT3
FUT4 FUT5 FUT6 FUT7 FUT8 FUT9 FUZ FXN FXR1 FXR2 FXYD1 FXYD2 FXYD3 FXYD4 FXYD5 FXYD6 FXYD7 FYB1 FYB2 FYCO1 FYN FYRD1 FYTTD1 FZD1 FZD10
FZD2 FZD3 FZD4 FZD5 FZD6 FZD7 FZD8 FZD9 FZR1 G0S2 G2E3 G3BP1 G3BP2 G6PC1 G6PC2 G6PC3 G6PD GAA GAB1 GAB2 GAB3 GAB4 GABARAP GABARAPL1 GABARAPL2
GABBR1 GABBR2 GABPA GABPB1 GABPB2 GABRA1 GABRA4 GABRA5 GABRB1 GABRB2 GABRB3 GABRD GABRE GABRG3 GABRP GABRQ GABRR1 GAD1 GAD2 GADD45A GADD45B GADD45G GADD45GIP1 GADL1 GAGE10
GAK GAL GAL3ST1 GAL3ST2 GAL3ST3 GAL3ST4 GALC GALE GALK1 GALK2 GALM GALNS GALNT1 GALNT10 GALNT11 GALNT12 GALNT13 GALNT14 GALNT16 GALNT17 GALNT18 GALNT2 GALNT3 GALNT4 GALNT5
GALNT6 GALNT7 GALNT8 GALNT9 GALNTL5 GALNTL6 GALR1 GALR2 GALR3 GALT GAMT GAN GANAB GANC GAP43 GAPDH GAPDHS GAPT GAPVD1 GAR1 GAREM1 GAREM2 GARIN1A GARIN1B GARIN2
GARIN5A GARIN5B GARNL3 GARRE1 GARS1 GART GAS1 GAS2 GAS2L1 GAS2L3 GAS6 GAS7 GASK1A GASK1B GAST GATA1 GATA2 GATA3 GATA4 GATA5 GATA6 GATAD1 GATAD2A GATAD2B GATB
GATC GATD1 GATD3 GATD3B GATM GBA1 GBA2 GBE1 GBF1 GBGT1 GBP1 GBP2 GBP3 GBP4 GBP5 GBP6 GBP7 GBX1 GBX2 GC GCA GCAT GCC1 GCC2 GCDH
GCFC2 GCG GCGR GCH1 GCHFR GCK GCKR GCLC GCLM GCM2 GCN1 GCNA GCNT1 GCNT2 GCNT3 GCSAM GCSH GDA GDAP1 GDAP1L1 GDAP2 GDE1 GDF1 GDF11 GDF15
GDF5 GDF6 GDF7 GDF9 GDI1 GDI2 GDNF GDPD1 GDPD2 GDPD3 GDPD4 GDPD5 GDPGP1 GEM GEMIN2 GEMIN4 GEMIN5 GEMIN6 GEMIN7 GEMIN8 GEN1 GET1 GET3 GET4 GFAP
GFER GFI1 GFI1B GFM1 GFM2 GFOD1 GFOD2 GFPT1 GFPT2 GFRA1 GFRA2 GFRA3 GFRA4 GFUS GFY GGA1 GGA2 GGA3 GGACT GGCT GGCX GGH GGN GGNBP2 GGPS1
GGT1 GGT5 GGT6 GGT7 GH1 GH2 GHDC GHITM GHR GHRH GHRHR GHRL GHSR GID4 GID8 GIGYF1 GIGYF2 GIMAP1 GIMAP1-GIMAP5 GIMAP2 GIMAP4 GIMAP5 GIMAP6 GIMAP7 GIMAP8
GIMD1 GIN1 GINM1 GINS1 GINS2 GINS3 GINS4 GIP GIPC1 GIPC2 GIPC3 GIPR GIT1 GIT2 GJA3 GJB1 GJB2 GJB3 GJB7 GJC1 GJC2 GJC3 GJD2 GJD3 GK
GK2 GK5 GKAP1 GLA GLB1 GLB1L GLB1L2 GLB1L3 GLCCI1 GLCE GLDC GLDN GLE1 GLG1 GLI1 GLI2 GLI3 GLI4 GLIPR1 GLIPR1L1 GLIPR1L2 GLIPR2 GLIS1 GLIS2 GLIS3
GLMN GLMP GLO1 GLOD4 GLOD5 GLP1R GLP2R GLRA1 GLRA2 GLRA3 GLRX GLRX2 GLRX3 GLRX5 GLS GLS2 GLT1D1 GLT8D1 GLT8D2 GLTP GLTPD2 GLUD1 GLUD2 GLUL GLYAT
GLYATL1 GLYATL2 GLYCTK GLYR1 GM2A GMCL1 GMDS GMEB1 GMEB2 GMFB GMFG GMIP GMNC GMNN GMPPA GMPPB GMPR GMPR2 GMPS GNA11 GNA12 GNA13 GNA14 GNA15 GNAI1
GNAI2 GNAI3 GNAL GNAO1 GNAQ GNAS GNAT1 GNAT2 GNAZ GNB1 GNB1L GNB2 GNB3 GNB4 GNB5 GNE GNG10 GNG11 GNG12 GNG13 GNG14 GNG2 GNG3 GNG4 GNG5
GNG7 GNG8 GNGT1 GNGT2 GNL1 GNL2 GNL3 GNL3L GNLY GNMT GNPAT GNPDA1 GNPDA2 GNPNAT1 GNPTAB GNPTG GNRH2 GNS GOLGA1 GOLGA2 GOLGA3 GOLGA4 GOLGA5 GOLGA6A GOLGA7
GOLGA7B GOLGA8A GOLGA8B GOLGB1 GOLIM4 GOLM1 GOLM2 GOLPH3 GOLPH3L GOLT1A GOLT1B GON4L GON7 GOPC GORAB GORASP1 GORASP2 GOSR1 GOSR2 GOT1 GOT1L1 GOT2 GP1BA GP1BB GP6
GPA33 GPAA1 GPALPP1 GPAM GPANK1 GPAT3 GPAT4 GPATCH1 GPATCH11 GPATCH2 GPATCH2L GPATCH3 GPATCH4 GPATCH8 GPBAR1 GPBP1 GPBP1L1 GPC1 GPC2 GPC3 GPC4 GPC5 GPC6 GPCPD1 GPD1
GPD1L GPD2 GPER1 GPHA2 GPHN GPHRA GPHRB GPI GPKOW GPLD1 GPM6A GPM6B GPN1 GPN2 GPN3 GPNMB GPR101 GPR107 GPR108 GPR119 GPR12 GPR132 GPR135 GPR137 GPR137B
GPR137C GPR139 GPR141 GPR143 GPR146 GPR148 GPR15 GPR150 GPR153 GPR155 GPR156 GPR157 GPR158 GPR15LG GPR160 GPR161 GPR162 GPR17 GPR171 GPR173 GPR174 GPR176 GPR180 GPR183 GPR19
GPR20 GPR21 GPR26 GPR27 GPR3 GPR35 GPR37 GPR37L1 GPR39 GPR4 GPR45 GPR55 GPR6 GPR61 GPR63 GPR65 GPR68 GPR78 GPR82 GPR83 GPR85 GPR87 GPRASP1 GPRASP2 GPRASP3
GPRC5A GPRC5B GPRC5C GPRIN1 GPRIN2 GPRIN3 GPS1 GPS2 GPSM1 GPSM2 GPSM3 GPT GPT2 GPX1 GPX2 GPX3 GPX4 GPX7 GPX8 GRAMD1A GRAMD1B GRAMD1C GRAMD2A GRAMD2B GRAMD4
GRAP2 GRB10 GRB14 GRB2 GRB7 GREB1 GREB1L GREM1 GREM2 GREP1 GRHL1 GRHL2 GRHL3 GRHPR GRIA1 GRIA2 GRIA3 GRIA4 GRID1 GRID2 GRID2IP GRIFIN GRIK1 GRIK2 GRIK3
GRIK4 GRIK5 GRIN1 GRIN2A GRIN2B GRIN2C GRIN2D GRIN3A GRIN3B GRINA GRIP1 GRIP2 GRIPAP1 GRK1 GRK2 GRK3 GRK4 GRK5 GRK6 GRM1 GRM2 GRM3 GRM4 GRM5 GRM7
GRM8 GRN GRP GRPEL1 GRPEL2 GRPR GRSF1 GRTP1 GRWD1 GRXCR2 GSAP GSDMA GSDMB GSDMC GSDMD GSDME GSE1 GSG1L GSG1L2 GSK3A GSK3B GSKIP GSN GSPT1 GSPT2
GSR GSS GSTA4 GSTA5 GSTCD GSTK1 GSTM1 GSTM2 GSTM3 GSTM4 GSTO1 GSTO2 GSTP1 GSTZ1 GSX1 GSX2 GTF2A1 GTF2A2 GTF2B GTF2E1 GTF2E2 GTF2F1 GTF2F2 GTF2H1 GTF2H2C
GTF2H3 GTF2H4 GTF2H5 GTF2I GTF2IRD1 GTF3A GTF3C1 GTF3C2 GTF3C3 GTF3C4 GTF3C5 GTF3C6 GTPBP1 GTPBP10 GTPBP2 GTPBP3 GTPBP4 GTPBP6 GTPBP8 GTSE1 GTSF1 GTSF1L GUCA1A GUCA1B GUCA2A
GUCA2B GUCD1 GUCY1A1 GUCY1A2 GUCY1B1 GUCY2C GUCY2D GUF1 GUK1 GULP1 GUSB GVQW3 GXYLT1 GXYLT2 GYG1 GYG2 GYPA GYPB GYPC GYPE GYS1 GYS2 GZF1 GZMM H1-0
H1-1 H1-10 H1-2 H1-3 H1-4 H1-5 H1-8 H2AC1 H2AC11 H2AC12 H2AC14 H2AC18 H2AC20 H2AC21 H2AC25 H2AC4 H2AC6 H2AC7 H2AJ H2AX H2AZ1 H2AZ2 H2BC1 H2BC11 H2BC12
H2BC13 H2BC14 H2BC15 H2BC17 H2BC18 H2BC21 H2BC26 H2BC3 H2BC4 H2BC5 H2BC9 H2BW2 H3-3A H3-4 H3C1 H3C15 H4C1 H6PD HAAO HABP2 HABP4 HACD1 HACD2 HACD3 HACD4
HACE1 HACL1 HACL2 HADH HADHA HADHB HAGH HAGHL HAL HAMP HAND1 HAND2 HAO1 HAO2 HAP1 HAPLN1 HAPLN2 HAPLN3 HAPLN4 HAPSTR1 HARBI1 HARS1 HARS2 HAS1 HAS2
HAS3 HASPIN HAT1 HAUS1 HAUS2 HAUS3 HAUS4 HAUS5 HAUS6 HAUS7 HAUS8 HAVCR1 HAVCR2 HAX1 HBD HBE1 HBEGF HBG2 HBM HBP1 HBQ1 HBS1L HCAR1 HCCS HCFC1
HCFC1R1 HCFC2 HCK HCLS1 HCN1 HCN2 HCN3 HCRT HCRTR1 HCST HDAC1 HDAC10 HDAC11 HDAC2 HDAC3 HDAC4 HDAC5 HDAC6 HDAC7 HDAC8 HDAC9 HDC HDDC2 HDDC3 HDGF
HDGFL2 HDGFL3 HDHD2 HDHD3 HDHD5 HDIP1 HDLBP HDX HEATR1 HEATR3 HEATR4 HEATR5A HEATR5B HEATR6 HEBP1 HEBP2 HECA HECTD1 HECTD2 HECTD3 HECTD4 HECW1 HECW2 HEG1 HELB
HELLS HELQ HELT HELZ HELZ2 HEMGN HEMK1 HEMK2 HENMT1 HEPACAM HEPACAM2 HEPH HERC1 HERC2 HERC3 HERC4 HERC5 HERC6 HERPUD1 HERPUD2 HES1 HES2 HES3 HES4 HES5
HES6 HES7 HESX1 HEXA HEXB HEXD HEXIM1 HEXIM2 HEY1 HEY2 HEYL HFE HFM1 HGD HGF HGFAC HGH1 HGS HGSNAT HHAT HHATL HHEX HHIP HHIPL1 HHLA2
HIBADH HIBCH HIC1 HIC2 HID1 HIF1A HIF1AN HIF3A HIGD1A HIGD1B HIGD1C HIGD2A HIGD2B HIKESHI HILPDA HINFP HINT1 HINT2 HINT3 HIP1 HIP1R HIPK1 HIPK2 HIPK3 HIRA
HIRIP3 HIVEP1 HIVEP2 HIVEP3 HJURP HJV HK1 HK2 HK3 HKDC1 HLA-A HLA-B HLA-C HLA-DMA HLA-DMB HLA-DOA HLA-DPA1 HLA-DPB1 HLA-DQA1 HLA-DRA HLA-DRB1 HLA-F HLCS HLF HLTF
HLX HM13 HMBOX1 HMBS HMCES HMCN1 HMCN2 HMG20A HMG20B HMGA1 HMGA2 HMGB1 HMGB2 HMGB3 HMGCL HMGCLL1 HMGCR HMGCS1 HMGCS2 HMGN1 HMGN2 HMGN3 HMGN4 HMGN5 HMGXB3
HMGXB4 HMMR HMOX1 HMOX2 HMSD HMX1 HMX2 HMX3 HNF1A HNF1B HNF4A HNF4G HNMT HNRNPA0 HNRNPA1 HNRNPA2B1 HNRNPA3 HNRNPAB HNRNPC HNRNPD HNRNPDL HNRNPF HNRNPH1 HNRNPH2 HNRNPH3
HNRNPK HNRNPL HNRNPLL HNRNPM HNRNPR HNRNPU HNRNPUL1 HNRNPUL2 HNRNPUL2-BSCL2 HOATZ HOGA1 HOMER1 HOMER2 HOMER3 HOMEZ HOOK1 HOOK2 HOOK3 HORMAD1 HORMAD2 HOXA1 HOXA10 HOXA11 HOXA13 HOXA2
HOXA3 HOXA4 HOXA5 HOXA6 HOXA7 HOXA9 HOXB13 HOXB2 HOXB3 HOXB4 HOXB5 HOXB6 HOXB7 HOXB8 HOXB9 HOXC10 HOXC12 HOXC13 HOXC4 HOXC5 HOXC6 HOXC8 HOXC9 HOXD1 HOXD10
HOXD11 HOXD12 HOXD13 HOXD3 HOXD8 HOXD9 HP HP1BP3 HPCA HPCAL1 HPCAL4 HPD HPDL HPF1 HPGD HPGDS HPN HPR HPRT1 HPS1 HPS3 HPS4 HPS5 HPS6 HPSE
HPSE2 HPX HR HRAS HRC HRCT1 HRG HRH1 HRH2 HRH3 HRK HROB HS1BP3 HS2ST1 HS3ST1 HS3ST2 HS3ST3A1 HS3ST3B1 HS3ST4 HS3ST5 HS6ST1 HS6ST2 HS6ST3 HSBP1 HSBP1L1
HSCB HSD11B1 HSD11B1L HSD11B2 HSD17B1 HSD17B10 HSD17B11 HSD17B12 HSD17B13 HSD17B14 HSD17B2 HSD17B3 HSD17B4 HSD17B6 HSD17B7 HSD17B8 HSD3B1 HSD3B2 HSD3B7 HSDL1 HSDL2 HSF1 HSF2 HSF2BP HSF4
HSH2D HSP90AA1 HSP90AB1 HSP90B1 HSPA12A HSPA12B HSPA13 HSPA14 HSPA1A HSPA1B HSPA1L HSPA2 HSPA4 HSPA4L HSPA5 HSPA6 HSPA8 HSPA9 HSPB1 HSPB2 HSPB2-C11orf52 HSPB6 HSPB7 HSPB8 HSPB9
HSPBAP1 HSPBP1 HSPD1 HSPE1 HSPE1-MOB4 HSPG2 HSPH1 HTATIP2 HTATSF1 HTD2 HTR1A HTR1B HTR1E HTR2A HTR2B HTR2C HTR3A HTR3B HTR3D HTR4 HTR5A HTR6 HTR7 HTRA1 HTRA2
HTRA3 HTT HUNK HUS1 HUWE1 HVCN1 HYAL1 HYAL2 HYAL3 HYAL4 HYCC1 HYCC2 HYDIN HYI HYKK HYLS1 HYOU1 HYPK IAH1 IAPP IARS1 IARS2 IBA57 IBTK ICA1
ICA1L ICAM1 ICAM2 ICAM3 ICAM4 ICAM5 ICE1 ICE2 ICMT ID1 ID2 ID3 ID4 IDE IDH1 IDH2 IDH3A IDH3B IDH3G IDI1 IDNK IDO1 IDO2 IDS IDUA
IER2 IER3 IER3IP1 IER5 IER5L IFFO1 IFFO2 IFI16 IFI27 IFI27L1 IFI27L2 IFI30 IFI35 IFI44 IFI44L IFI6 IFIH1 IFIT1 IFIT2 IFIT3 IFIT5 IFITM1 IFITM10 IFITM2 IFITM3
IFITM5 IFNA1 IFNA14 IFNAR1 IFNAR2 IFNB1 IFNG IFNGR1 IFNGR2 IFNL1 IFNL3 IFNL4 IFNLR1 IFRD1 IFRD2 IFT122 IFT140 IFT172 IFT20 IFT22 IFT25 IFT27 IFT38 IFT43 IFT46
IFT52 IFT54 IFT56 IFT57 IFT70A IFT70B IFT74 IFT80 IFT81 IFT88 IFTAP IGBP1 IGDCC3 IGDCC4 IGF1 IGF1R IGF2 IGF2BP1 IGF2BP2 IGF2BP3 IGF2R IGFALS IGFBP1 IGFBP2 IGFBP3
IGFBP4 IGFBP5 IGFBP6 IGFBP7 IGFBPL1 IGFL2 IGFL4 IGFLR1 IGHA1 IGHA2 IGHD IGHD5-12 IGHD6-19 IGHJ1 IGHJ2 IGHJ4 IGHJ5 IGHJ6 IGHM IGHMBP2 IGHV1-24 IGHV1-3 IGHV3-21 IGHV3-23 IGHV3-48
IGHV3-73 IGHV6-1 IGHV7-81 IGKC IGKJ1 IGKJ2 IGKJ3 IGKJ4 IGKJ5 IGKV1OR2-108 IGKV6D-41 IGLC1 IGLC2 IGLJ3 IGLJ5 IGLV1-36 IGLV1-40 IGLV1-44 IGLV1-47 IGLV1-51 IGLV10-54 IGLV11-55 IGLV2-18 IGLV2-23 IGLV2-33
IGLV2-8 IGLV3-10 IGLV3-12 IGLV3-19 IGLV3-21 IGLV3-25 IGLV3-27 IGLV3-32 IGLV4-60 IGLV4-69 IGLV5-45 IGLV5-52 IGLV6-57 IGLV8-61 IGLV9-49 IGSF1 IGSF10 IGSF11 IGSF21 IGSF22 IGSF23 IGSF3 IGSF6 IGSF8 IGSF9
IGSF9B IHH IHO1 IK IKBIP IKBKB IKBKE IKBKG IKZF1 IKZF2 IKZF3 IKZF4 IKZF5 IL10RA IL10RB IL11 IL11RA IL12A IL12B IL12RB1 IL12RB2 IL13 IL13RA1 IL15 IL15RA
IL16 IL17A IL17B IL17C IL17D IL17RA IL17RB IL17RC IL17RD IL17RE IL17REL IL18 IL18BP IL18R1 IL19 IL1B IL1R1 IL1R2 IL1RAP IL1RAPL1 IL1RAPL2 IL1RN IL20 IL20RA IL21R
IL22 IL22RA1 IL23A IL23R IL27 IL27RA IL2RA IL2RB IL2RG IL31 IL32 IL34 IL36R IL4 IL40 IL4I1 IL4R IL5 IL5RA IL6 IL6R IL6ST IL7 IL7R IL9R
ILDR1 ILDR2 ILF2 ILF3 ILK ILKAP ILRUN IMMP1L IMMP2L IMMT IMP3 IMP4 IMPA1 IMPA2 IMPACT IMPDH1 IMPDH2 IMPG1 INA INAFM1 INAFM2 INAVA INCA1 INCENP INF2
ING1 ING2 ING3 ING4 ING5 INHA INHBA INHBB INHBC INHBE INIP INKA1 INKA2 INMT INMT-MINDY4 INO80 INO80B INO80B-WBP1 INO80C INO80D INO80E INPP1 INPP4A INPP4B INPP5A
INPP5B INPP5D INPP5E INPP5F INPP5J INPP5K INPPL1 INSC INSIG1 INSIG2 INSL4 INSL6 INSM1 INSM2 INSR INSRR INSYN1 INSYN2A INSYN2B INTS1 INTS10 INTS11 INTS12 INTS13 INTS14
INTS15 INTS2 INTS3 INTS4 INTS5 INTS6 INTS6L INTS7 INTS8 INTS9 INTU INVS IP6K1 IP6K2 IPCEF1 IPMK IPO11 IPO13 IPO4 IPO5 IPO7 IPO8 IPO9 IPPK IQANK1
IQCB1 IQCC IQCE IQCF2 IQCF3 IQCH IQCJ IQCJ-SCHIP1 IQCK IQCM IQCN IQGAP1 IQGAP2 IQGAP3 IQSEC1 IQSEC2 IQSEC3 IQUB IRAG1 IRAG2 IRAK1 IRAK1BP1 IRAK2 IRAK3 IRAK4
IREB2 IRF1 IRF2 IRF2BP1 IRF2BP2 IRF2BPL IRF3 IRF4 IRF5 IRF6 IRF7 IRF8 IRF9 IRGQ IRS1 IRS2 IRS4 IRX1 IRX2 IRX2-DT IRX3 IRX4 IRX5 IRX6 ISCA1
ISCA2 ISCU ISG15 ISG20 ISG20L2 ISL1 ISL2 ISLR ISLR2 ISM1 ISM2 ISOC1 ISOC2 IST1 ISX ISY1 ISYNA1 ITCH ITFG1 ITFG2 ITGA1 ITGA10 ITGA11 ITGA2 ITGA2B
ITGA3 ITGA4 ITGA5 ITGA6 ITGA7 ITGA8 ITGA9 ITGAD ITGAE ITGAL ITGAM ITGAV ITGAX ITGB1 ITGB1BP1 ITGB1BP2 ITGB2 ITGB3 ITGB3BP ITGB4 ITGB5 ITGB6 ITGB7 ITGB8 ITGBL1
ITIH1 ITIH2 ITIH3 ITIH4 ITIH5 ITK ITLN2 ITM2A ITM2B ITM2C ITPA ITPK1 ITPKA ITPKB ITPKC ITPR1 ITPR2 ITPR3 ITPRID1 ITPRID2 ITPRIP ITPRIPL1 ITPRIPL2 ITSN1 ITSN2
IVD IVL IVNS1ABP IWS1 IYD IZUMO1 IZUMO2 IZUMO4 JADE1 JADE2 JADE3 JAG1 JAG2 JAGN1 JAK1 JAK2 JAK3 JAKMIP1 JAKMIP2 JAKMIP3 JAM2 JAM3 JAML JARID2 JAZF1
JCAD JCHAIN JDP2 JHY JKAMP JMJD1C JMJD4 JMJD6 JMJD7 JMJD8 JMY JOSD1 JOSD2 JPH1 JPH2 JPH3 JPH4 JPT1 JPT2 JRK JRKL JSRP1 JTB JUN JUNB
JUND JUP KALRN KANK1 KANK2 KANK3 KANK4 KANSL1 KANSL1L KANSL2 KANSL3 KANTR KARS1 KASH5 KAT14 KAT2A KAT2B KAT5 KAT6A KAT6B KAT7 KAT8 KATNA1 KATNAL1 KATNAL2
KATNB1 KATNBL1 KATNIP KAZALD1 KAZN KBTBD11 KBTBD12 KBTBD2 KBTBD3 KBTBD4 KBTBD6 KBTBD7 KBTBD8 KCMF1 KCNA1 KCNA2 KCNA3 KCNA4 KCNA6 KCNA7 KCNAB1 KCNAB2 KCNAB3 KCNB1 KCNB2
KCNC1 KCNC2 KCNC3 KCNC4 KCND1 KCND2 KCND3 KCNE1 KCNE2 KCNE3 KCNE5 KCNF1 KCNG1 KCNG3 KCNG4 KCNH1 KCNH2 KCNH3 KCNH4 KCNH5 KCNH6 KCNH7 KCNH8 KCNIP1 KCNIP2
KCNIP3 KCNIP4 KCNJ10 KCNJ11 KCNJ12 KCNJ15 KCNJ2 KCNJ3 KCNJ4 KCNJ5 KCNJ5-AS1 KCNJ6 KCNJ8 KCNJ9 KCNK1 KCNK10 KCNK12 KCNK13 KCNK15 KCNK2 KCNK3 KCNK4 KCNK5 KCNK6 KCNK7
KCNK9 KCNMA1 KCNMB1 KCNMB2 KCNMB3 KCNMB4 KCNN1 KCNN2 KCNN3 KCNN4 KCNQ1 KCNQ2 KCNQ3 KCNQ4 KCNQ5 KCNS1 KCNS2 KCNS3 KCNT1 KCNT2 KCNV1 KCP KCTD1 KCTD10 KCTD11
KCTD12 KCTD13 KCTD14 KCTD15 KCTD16 KCTD17 KCTD18 KCTD19 KCTD2 KCTD20 KCTD21 KCTD3 KCTD5 KCTD6 KCTD7 KCTD8 KCTD9 KDELR1 KDELR2 KDELR3 KDF1 KDM1A KDM1B KDM2A KDM2B
KDM3A KDM3B KDM4A KDM4B KDM4C KDM4D KDM5A KDM5B KDM5C KDM5D KDM6A KDM6B KDM7A KDM8 KDR KDSR KEAP1 KEL KGD4 KHDC1 KHDC4 KHDRBS1 KHDRBS2 KHDRBS3 KHK
KHNYN KHSRP KIAA0040 KIAA0232 KIAA0319 KIAA0319L KIAA0513 KIAA0586 KIAA0753 KIAA0825 KIAA0930 KIAA1143 KIAA1191 KIAA1210 KIAA1217 KIAA1328 KIAA1549 KIAA1549L KIAA1586 KIAA1614 KIAA1671 KIAA1958 KIAA2012 KIAA2013 KICS2
KIDINS220 KIF11 KIF12 KIF13A KIF13B KIF14 KIF15 KIF16B KIF17 KIF18A KIF18B KIF19 KIF1A KIF1B KIF1C KIF20A KIF20B KIF21A KIF21B KIF22 KIF23 KIF25 KIF26A KIF26B KIF27
KIF2A KIF2B KIF2C KIF3A KIF3B KIF3C KIF4A KIF5A KIF5B KIF5C KIF6 KIF7 KIF9 KIFAP3 KIFBP KIFC1 KIFC2 KIFC3 KIN KIR3DL1 KIR3DX1 KIRREL1 KIRREL2 KIRREL3 KISS1R
KIT KITLG KIZ KL KLB KLC1 KLC2 KLC3 KLC4 KLF1 KLF10 KLF11 KLF13 KLF14 KLF15 KLF16 KLF17 KLF2 KLF3 KLF4 KLF5 KLF6 KLF7 KLF8 KLF9
KLHDC1 KLHDC10 KLHDC2 KLHDC3 KLHDC4 KLHDC7A KLHDC7B KLHDC8A KLHDC8B KLHDC9 KLHL10 KLHL11 KLHL12 KLHL13 KLHL14 KLHL17 KLHL18 KLHL2 KLHL20 KLHL21 KLHL22 KLHL23 KLHL24 KLHL25 KLHL26
KLHL27 KLHL28 KLHL29 KLHL3 KLHL30 KLHL31 KLHL32 KLHL35 KLHL36 KLHL4 KLHL40 KLHL42 KLHL5 KLHL6 KLHL7 KLHL8 KLHL9 KLK1 KLK10 KLK11 KLK13 KLK15 KLK2 KLK4 KLK6
KLK7 KLK8 KLKB1 KLLN KLRC2 KLRC4 KLRC4-KLRK1 KLRF2 KLRG1 KLRG2 KLRK1 KMO KMT2A KMT2B KMT2C KMT2D KMT2E KMT5A KMT5B KMT5C KNCN KNDC1 KNG1 KNL1 KNOP1
KNSTRN KNTC1 KPNA1 KPNA2 KPNA3 KPNA4 KPNA5 KPNA6 KPNA7 KPNB1 KPTN KRABD2 KRABD3 KRABD4 KRABD5 KRAS KRCC1 KREMEN1 KREMEN2 KRI1 KRIT1 KRR1 KRT10 KRT10-AS1 KRT13
KRT15 KRT17 KRT18 KRT19 KRT222 KRT23 KRT24 KRT26 KRT3 KRT34 KRT36 KRT4 KRT40 KRT5 KRT7 KRT73 KRT78 KRT79 KRT8 KRT80 KRT86 KRTAP10-1 KRTAP10-10 KRTAP10-12 KRTAP10-2
KRTAP10-5 KRTAP10-6 KRTAP10-8 KRTAP10-9 KRTAP12-1 KRTAP12-3 KRTAP12-4 KRTAP13-3 KRTAP17-1 KRTAP19-3 KRTAP19-4 KRTAP2-3 KRTAP2-4 KRTAP20-2 KRTAP20-4 KRTAP23-1 KRTAP29-1 KRTAP4-4 KRTAP5-10 KRTAP5-11 KRTAP5-5 KRTAP5-7 KRTAP6-3 KRTAP8-1 KRTCAP2
KRTCAP3 KRTDAP KSR1 KSR2 KTI12 KTN1 KXD1 KY KYAT1 KYAT3 KYNU L1CAM L1TD1 L2HGDH L3HYPDH L3MBTL1 L3MBTL2 L3MBTL3 L3MBTL4 LACC1 LACTB LACTB2 LAD1 LAG3 LAGE3
LAIR1 LAMA1 LAMA2 LAMA3 LAMA4 LAMA5 LAMB1 LAMB2 LAMB3 LAMC1 LAMC2 LAMC3 LAMP1 LAMP2 LAMP3 LAMTOR1 LAMTOR2 LAMTOR3 LAMTOR4 LAMTOR5 LANCL1 LANCL2 LANCL3 LAP3 LAPTM4A
LAPTM4B LAPTM5 LARGE1 LARGE2 LARP1 LARP1B LARP4 LARP4B LARP6 LARP7 LARS1 LARS2 LAS1L LASP1 LASP1NB LAT LAT2 LATS1 LATS2 LAX1 LAYN LBH LBHD1 LBHD2 LBP
LBR LBX1 LBX2 LCA5 LCA5L LCAT LCE1B LCE1E LCE3A LCK LCLAT1 LCMT1 LCMT2 LCN10 LCN12 LCN15 LCN2 LCN8 LCN9 LCNL1 LCOR LCORL LCP1 LCP2 LCTL
LDAF1 LDAH LDB1 LDB2 LDB3 LDHA LDHAL6A LDHB LDHC LDHD LDLR LDLRAD1 LDLRAD3 LDLRAD4 LDLRAP1 LDOC1 LEAP2 LECT2 LEF1 LEFTY1 LEFTY2 LEKR1 LEMD1 LEMD2 LEMD3
LENEP LENG1 LENG8 LEO1 LEPR LEPROT LEPROTL1 LETM1 LETM2 LETMD1 LFNG LGALS1 LGALS12 LGALS2 LGALS3 LGALS3BP LGALS4 LGALS7 LGALS8 LGALS9C LGALSL LGI1 LGI2 LGI3 LGI4
LGMN LGR4 LGR5 LGR6 LHB LHCGR LHFPL1 LHFPL2 LHFPL3 LHFPL4 LHFPL5 LHFPL6 LHPP LHX1 LHX2 LHX3 LHX4 LHX5 LHX6 LHX9 LIAS LIAT1 LIF LIFR LIG1
LIG3 LIG4 LILRA4 LILRA5 LILRB1 LILRB3 LILRB4 LIM2 LIMA1 LIMCH1 LIMD1 LIMD2 LIME1 LIMK1 LIMK2 LIMS1 LIMS2 LIN28A LIN28B LIN37 LIN52 LIN54 LIN7A LIN7B LIN7C
LIN9 LINC02693 LINC02694 LINC02898 LINC02961 LINC03040 LINC03041 LINC03042 LINGO1 LINGO3 LINS1 LIPA LIPC LIPE LIPG LIPJ LIPN LIPT1 LIPT2 LITAF LITAFD LIX1 LIX1L LKAAEAR1 LLGL1
LLGL2 LLPH LMAN1 LMAN1L LMAN2 LMAN2L LMBR1 LMBR1L LMBRD1 LMBRD2 LMCD1 LMF1 LMF2 LMLN LMNA LMNB1 LMNB2 LMNTD1 LMNTD2 LMO1 LMO2 LMO3 LMO4 LMO7 LMO7DN
LMOD1 LMTK1 LMTK2 LMTK3 LMX1B LNP1 LNPEP LNPK LNX1 LNX2 LOC100505841 LOC101059915 LOC102723971 LOC102724159 LOC102724594 LOC112694756 LOC114841037 LOC400499 LOC402624 LOC440313 LOC441493 LOC645967 LOC730098 LONP1 LONP2
LONRF1 LONRF3 LOX LOXHD1 LOXL1 LOXL2 LOXL3 LOXL4 LPA LPAR1 LPAR2 LPAR3 LPAR4 LPAR5 LPAR6 LPCAT1 LPCAT2 LPCAT3 LPCAT4 LPGAT1 LPIN1 LPIN2 LPIN3 LPL LPO
LPP LPXN LRAT LRATD1 LRATD2 LRBA LRCH1 LRCH2 LRCH3 LRCH4 LRCOL1 LRFN2 LRFN3 LRFN4 LRFN5 LRG1 LRGUK LRIF1 LRIG1 LRIG2 LRIG3 LRIT3 LRMDA LRP1 LRP10
LRP11 LRP12 LRP1B LRP2 LRP2BP LRP3 LRP4 LRP5 LRP5L LRP6 LRP8 LRPAP1 LRPPRC LRR1 LRRC1 LRRC10B LRRC14 LRRC14B LRRC15 LRRC17 LRRC2 LRRC20 LRRC23 LRRC24 LRRC25
LRRC26 LRRC27 LRRC28 LRRC3 LRRC31 LRRC32 LRRC34 LRRC36 LRRC37A LRRC37A3 LRRC37B LRRC38 LRRC3B LRRC3C LRRC4 LRRC40 LRRC41 LRRC42 LRRC43 LRRC45 LRRC46 LRRC47 LRRC49 LRRC4B LRRC4C
LRRC52 LRRC55 LRRC56 LRRC57 LRRC58 LRRC59 LRRC61 LRRC63 LRRC69 LRRC7 LRRC70 LRRC71 LRRC73 LRRC74B LRRC75A LRRC75B LRRC8A LRRC8B LRRC8C LRRC8D LRRC8E LRRC9 LRRCC1 LRRD1 LRRFIP1
LRRFIP2 LRRIQ1 LRRIQ3 LRRK1 LRRK2 LRRN1 LRRN2 LRRN3 LRRN4 LRRTM2 LRRTM3 LRRTM4 LRSAM1 LRTM2 LRTOMT LRWD1 LSAMP LSG1 LSM1 LSM10 LSM11 LSM12 LSM14A LSM14B LSM2
LSM3 LSM4 LSM5 LSM6 LSM7 LSM8 LSMEM1 LSP1 LSR LSS LST1 LTA LTA4H LTAP1 LTB4R LTB4R2 LTBP1 LTBP2 LTBP3 LTBP4 LTBR LTC4S LTF LTK LTN1
LTO1 LTV1 LUC7L LUC7L2 LUC7L3 LURAP1 LURAP1L LUZP1 LUZP2 LUZP4 LXN LY6D LY6E LY6G5C LY6G6D LY6G6E LY6G6F LY6K LY75 LY86 LY9 LY96 LYAR LYL1 LYN
LYNX1 LYNX1-SLURP2 LYPD1 LYPD2 LYPD3 LYPD5 LYPD6 LYPD6B LYPD8 LYPLA1 LYPLA2 LYPLAL1 LYRM1 LYRM2 LYRM4 LYRM7 LYRM9 LYSET LYSMD1 LYSMD2 LYSMD3 LYSMD4 LYST LYVE1 LYZ
LYZL4 LZIC LZTFL1 LZTR1 LZTS1 LZTS2 LZTS3 M1AP M6PR MAB21L1 MAB21L2 MAB21L3 MAB21L4 MACC1 MACF1 MACIR MACO1 MACROD1 MACROD2 MACROH2A1 MACROH2A2 MAD1L1 MAD2L1 MAD2L1BP MAD2L2
MADCAM1 MADD MAEA MAEL MAF MAF1 MAFA MAFB MAFF MAFG MAFK MAG MAGEA11 MAGEA12 MAGEA4 MAGEB2 MAGEC1 MAGEC2 MAGEC3 MAGED1 MAGED2 MAGEE1 MAGEF1 MAGEH1 MAGI1
MAGI2 MAGI3 MAGIX MAGOH MAGOHB MAGT1 MAIP1 MAJIN MAK MAK16 MAL MAL2 MALL MALRD1 MALSU1 MALT1 MAMDC2 MAMDC4 MAML1 MAML2 MAML3 MAMLD1 MAMSTR MAN1A1 MAN1A2
MAN1B1 MAN1C1 MAN2A1 MAN2A2 MAN2B1 MAN2B2 MAN2C1 MANBA MANBAL MANEA MANEAL MANF MANSC1 MAOA MAOB MAP1A MAP1B MAP1LC3A MAP1LC3B MAP1LC3B2 MAP1LC3C MAP1S MAP2 MAP2K1 MAP2K2
MAP2K3 MAP2K4 MAP2K5 MAP2K6 MAP2K7 MAP3K1 MAP3K10 MAP3K11 MAP3K12 MAP3K13 MAP3K14 MAP3K15 MAP3K19 MAP3K2 MAP3K20 MAP3K21 MAP3K3 MAP3K4 MAP3K5 MAP3K6 MAP3K7 MAP3K7CL MAP3K8 MAP3K9 MAP4
MAP4K1 MAP4K2 MAP4K3 MAP4K4 MAP4K5 MAP6 MAP6D1 MAP7 MAP7D1 MAP7D2 MAP7D3 MAPDA MAPK1 MAPK10 MAPK11 MAPK12 MAPK13 MAPK14 MAPK15 MAPK1IP1L MAPK3 MAPK4 MAPK6 MAPK7 MAPK8
MAPK8IP1 MAPK8IP2 MAPK8IP3 MAPK9 MAPKAP1 MAPKAPK2 MAPKAPK3 MAPKAPK5 MAPKBP1 MAPRE1 MAPRE2 MAPRE3 MAPT MARCHF1 MARCHF10 MARCHF2 MARCHF3 MARCHF4 MARCHF5 MARCHF6 MARCHF7 MARCHF8 MARCHF9 MARCKS MARCKSL1
MARCO MARF1 MARK1 MARK2 MARK3 MARK4 MARS1 MARS2 MARVELD1 MARVELD2 MARVELD3 MAS1 MASP1 MASP2 MAST1 MAST2 MAST3 MAST4 MASTL MAT1A MAT2A MAT2B MATCAP1 MATCAP2 MATK
MATN1 MATN2 MATN3 MATR3 MAU2 MAVS MAX MAZ MB MB21D2 MBD1 MBD2 MBD3 MBD3L1 MBD4 MBD5 MBD6 MBIP MBL2 MBLAC1 MBLAC2 MBNL1 MBNL2 MBNL3 MBOAT1
MBOAT2 MBOAT4 MBOAT7 MBP MBTD1 MBTPS1 MBTPS2 MC1R MC2R MC3R MC5R MCAM MCAT MCC MCCC1 MCCC2 MCEE MCEMP1 MCF2 MCF2L MCF2L2 MCFD2 MCHR1 MCIDAS MCL1
MCM10 MCM2 MCM3 MCM3AP MCM4 MCM5 MCM6 MCM7 MCM8 MCM9 MCMBP MCMDC2 MCOLN1 MCOLN2 MCOLN3 MCPH1 MCRIP1 MCRIP2 MCRS1 MCTP1 MCTP2 MCTS1 MCU MCUB MCUR1
MDC1 MDFI MDFIC MDGA1 MDGA2 MDH1 MDH1B MDH2 MDK MDM2 MDM4 MDN1 MDP1 MDS2 ME1 ME2 ME3 MEA1 MEAF6 MEAK7 MECOM MECP2 MECR MED1 MED10
MED11 MED12 MED12L MED13 MED13L MED14 MED15 MED16 MED17 MED18 MED19 MED20 MED21 MED22 MED23 MED24 MED25 MED26 MED27 MED28 MED29 MED30 MED31 MED4 MED6
MED7 MED8 MED9 MEF2A MEF2B MEF2C MEF2D MEFV MEGF10 MEGF11 MEGF6 MEGF8 MEGF9 MEI1 MEIG1 MEIOB MEIOC MEIOSIN MEIS1 MEIS2 MEIS3 MELK MELTF MEMO1 MEN1
MEOX1 MEOX2 MEPCE MEPE MERTK MESD MESP1 MEST MET METAP1 METAP1D METAP2 METRN METRNL METTL1 METTL13 METTL14 METTL15 METTL16 METTL17 METTL18 METTL21A METTL22 METTL23 METTL24
METTL25 METTL25B METTL26 METTL27 METTL2A METTL2B METTL3 METTL4 METTL5 METTL6 METTL8 METTL9 MEX3A MEX3B MEX3C MEX3D MFAP1 MFAP2 MFAP3 MFAP3L MFAP4 MFF MFGE8 MFHAS1 MFN1
MFN2 MFNG MFSD1 MFSD11 MFSD12 MFSD2A MFSD2B MFSD6 MFSD6L MFSD8 MGA MGAM MGARP MGAT1 MGAT2 MGAT3 MGAT4A MGAT4B MGAT4D MGAT5 MGAT5B MGLL MGME1 MGMT MGP
MGRN1 MGST1 MGST2 MGST3 MIA MIA-RAB4B MIA2 MIA3 MIB1 MIB2 MICAL1 MICAL2 MICAL3 MICALL1 MICALL2 MICB MICOS10 MICOS10-NBL1 MICOS13 MICU1 MICU2 MICU3 MID1 MID1IP1 MID2
MIDEAS MIDN MIEF1 MIEF2 MIEN1 MIER1 MIER2 MIER3 MIF MIF4GD MIGA1 MIGA2 MIIP MILR1 MIMS1 MIMS2 MINAR1 MINDY1 MINDY2 MINDY3 MINDY4 MINK1 MINPP1 MIOS MIOX
MIP MIPEP MIPOL1 MIR1915HG MIR9-1HG MIS12 MIS18A MIS18BP1 MISFA MISO1 MISP MISP3 MITD1 MITF MIX23 MIXL1 MKI67 MKKS MKLN1 MKNK1 MKNK2 MKRN1 MKRN2 MKRN2OS MKRN3
MKS1 MKX MLEC MLF1 MLF2 MLH1 MLH3 MLKL MLLT1 MLLT10 MLLT11 MLLT3 MLLT6 MLNR MLPH MLST8 MLX MLXIP MLXIPL MLYCD MMAA MMAB MMACHC MMADHC MMD
MMD2 MME MMEL1 MMGT1 MMP10 MMP11 MMP14 MMP15 MMP16 MMP17 MMP19 MMP2 MMP23B MMP24 MMP24OS MMP25 MMP26 MMP9 MMRN1 MMRN2 MMS19 MMS22L MMUT MN1 MNAT1
MND1 MNDA MNMIP1 MNS1 MNT MNX1 MOAP1 MOB1A MOB1B MOB2 MOB3A MOB3B MOB3C MOB4 MOCOS MOCS1 MOCS2 MOCS3 MOG MOGAT1 MOGAT2 MOGAT3 MOGS MOK MON1A
